Transcription factor: ZNF57 (zinc finger protein 57)
Species: Homo sapiens
Database: ChEA3 tissue library, adipose
Content: genes co-expressed with the factor in samples of this tissue

Co-expressed genes (300):
RPSAP41 SRP54-AS1 RP11-453E17.3 MIPEPP3 UBXN8 RP11-111F5.5 SMURF2P1 MRPS31P4 RP11-27I1.4 PPP1R2 CTD-2547E10.6 RP11-343C2.9 RP4-614O4.11 CH17-270A2.2 CCDC192 TDH DDN AC005779.2 AC004381.8 RP11-55J15.2 MISFA H3P4 SMIM2 SPTLC1P1 PTCHD3P1
TPTE2P5 ST3GAL1P1 AC092835.2 WASHC2FP RP11-145E5.5 DUXAP8 RPL23AP53 SCAMP1 TMEM238L ANKRD18CP RP11-123K3.4 CSPG4P5 RFPL1 INHCAP RP11-505K9.4 ENPP7P4 YTHDF3 ATE1OSP ALX3 HSFY2 RP11-404P21.9 GLUD1P2 RP11-407P15.1 PFN1P3 ACMSD
SYNJ2BP-COX16 KCNK4 RP11-343C2.7 RP11-23J9.6 UGT2B17 VMA12 C3orf85 KDM8 PGBD4P3 ZNF705A GRM5 CPLX3 PPP1R2P1 ALPI RP11-382B18.5 RP1-37E16.12 CATSPERZ LINC00674 RP11-15B24.3 RP11-84A14.6 CEP164P1 RP11-303G3.6 HCG22 GLUD1P6 MRPL35P3
DEFB109B CEACAM20 ZCCHC12 CTD-2313N18.7 SPINK7 FAM25A XX-FW81066F1.2 CYP4A26P IFITM4P LGALS9DP RNY4P13 RP11-425L10.1 RP11-77K12.5 CDX1 RP11-613H2.1 CTXN2 CTD-2285G11.1 DPPA2P4 AC144568.4 CLVS2 LRRC7 SLC39A12 HNRNPA1P7 RP11-96L14.7 CTC-295J13.3
RP11-403I13.9 AF001550.9 GPR61 PDE4DIPP4 AC016582.2 CALML3 RP11-403I13.4 PFN1P4 RP11-586K12.13 PARP4P3 PFN1P6 RP3-465N24.5 GPR79P RPL7P42 RP11-508N22.9 SI LY6D UBE2L2 DASS-23B5.1 RP11-672F9.1 SERTM2 SIGLEC22P RP11-307N16.6 CTD-2666L21.1 CCL27
RP11-433C9.3 KRTAP5-2 UPK1A RP11-392E22.5 FAM3D APOA4 STRIP1 CA7 ANTXRLP1 AGAP13P AC007389.1 LCT RP11-74C1.2 RP11-193F5.4 BRINP3 MS4A15 CHRM1 BMS1P7 CTD-2207L17.1 MRPL42P4 ENPP7P3 WASHC2EP RP5-937E21.8 CYP4A27P RP11-1223D19.2
CDH9 RAB3A RP11-6B6.3 CCDC196 AP005242.1 ANKRD62P1 RPS21P4 EEF1DP2 KCNJ4 RP11-402G3.5 VPS11 RP11-157L3.6 FSTL5 GJA9 RP11-15H20.8 OR52H2P RP11-119J18.1 RP11-1223D19.1 AC000095.12 ENPP7P1 TRGV1 UBE2Q2P6 LINC03124 RP11-697N18.3 RP11-23J9.7
RP11-885B4.2 RP3-391O22.3 RP11-402G3.3 SVIL2P NBPF5P RP11-848G14.2 RP11-741G21.1 ACSM4 RPS10P14 RP11-213G2.1 ERLEC1P1 RP11-474N8.9 MGAM2 CLCA4 ZNF705EP RP11-1221G12.2 RP11-795F19.5 RAB40AL RP11-553K23.2 RP13-210D15.9 DEFB109A ZNF550 RPL23AP64 GCSHP3 ARSLP1
FAM86FP RP11-50E11.2 RP11-403F21.4 RP13-210D15.4 RNASE7 AC007272.3 NUS1P2 PRSS51 OR6F1 LA16C-60H5.7 TRIM26BP BMS1P4 RP11-369J21.13 COX7BP2 SMIM10L2B DEFB109D RP11-64D22.5 KRT18P12 FAM91A3P HMGN2P27 RP11-727A23.1 RP11-330M2.4 RIOX1 RPL23AP1 PTP4A1P6
NDP SNX18P26 NUPR2 ALPP RP11-104G3.2 CKS1BP7 RP11-454P7.3 FAM25BP RP11-605P22.1 RP11-848P1.9 CFAP47 SERGEF RP11-204M4.2 PTMAP4 AC009120.3 RP11-113C12.4 AC025263.3 RP11-815J4.6 GIMD1 AP002884.2 HMGN2P38 CD99P1 OR2A4 TRIM31 RP11-81A22.5
RP11-119D9.4 ANOS2P RP11-262H14.11 ACSM5P1 UGT2B7 TMEM191B OR8T1P CCDC175 CTNNA2 ZP3RP RP11-157F24.1 DEFA6 FAM238A DEFB131A BP-2171C21.2 GLYCAM1 UCHL3 AC055876.1 RP11-763B22.3 PYY MBL3P FAM187B2P CCDC150P1 AC007228.8 SLC17A6
ANKFN1 SPDYE18 RPL13P6 AC073464.7 RP11-403P17.5 CR848007.2 OR3A3 RP11-65B7.2 SERPINA15P FTCDNL1 NR2E3 LYPD8 PYY2 RP11-248C1.3 RSU1P2 RP4-533D7.3 RP11-496I2.5 RP11-401E9.3 ZNRF2P2 RP11-43F13.1 RPL23AP11 RPL23AP51 SLC25A24P1 GLUD1P3 RFPL2
